Organism: Homo sapiens
Source: Harmonizome dataset GeneRIF Biological Term Annotations
Set type: biological term
Association: gene-biological term associations from literature-supported statements describing functions of genes
Measurement: association by literature curation

Genes (40):
VWF HSPA8 F10 PDGFA CYP2D6 PDGFB DLK1 FOXP1 MAPK9 APEX1 APP ARRB2 AGO2 NR1I2 ENO2 MAPT BRCA2 ME1 TTR CACNA1C DTNBP1 ALAD TGFB1 MALT1 NPHS1
KRAS PRNP SCN1A F7 ME3 PAX7 PRF1 CYP1A1 STIP1 TP53 TGFBI ACO1 BRCA1 PAX3 FOXO1

Set: mixture
